Organism: Homo sapiens
Source: Harmonizome dataset GeneSigDB Published Gene Signatures
Set type: PubMedID
Association: gene-PubMedID associations by PubMedID of publication reporting gene signature
Measurement: association by data aggregation

Genes (42):
- ALMS1 (ALMS1 centrosome and basal body associated protein)
- ZNF665 (zinc finger protein 665)
- FKBP9P1 (FKBP prolyl isomerase 9 pseudogene 1)
- KCNJ3 (potassium inwardly rectifying channel subfamily J member 3)
- UBR2 (ubiquitin protein ligase E3 component n-recognin 2)
- BMP6 (bone morphogenetic protein 6)
- GFOD3P (Gfo/Idh/MocA-like oxidoreductase domain containing 3, pseudogene)
- PRPH2 (peripherin 2)
- GAS6 (growth arrest specific 6)
- SEMA5A (semaphorin 5A)
- CERS6 (ceramide synthase 6)
- G6PC2 (glucose-6-phosphatase catalytic subunit 2)
- TRBV21-1 (T cell receptor beta variable 21-1 (pseudogene))
- DOCK1 (dedicator of cytokinesis 1)
- ZNF701 (zinc finger protein 701)
- ADAP2 (ArfGAP with dual PH domains 2)
- ICOSLG (inducible T cell costimulator ligand)
- RUNX1T1 (RUNX1 partner transcriptional co-repressor 1)
- ZNF44 (zinc finger protein 44)
- TLE1 (TLE family member 1, transcriptional corepressor)
- ITM2B (integral membrane protein 2B)
- ITGB5 (integrin subunit beta 5)
- FZD4 (frizzled class receptor 4)
- IGFBP7 (insulin like growth factor binding protein 7)
- RGSL1 (regulator of G protein signaling like 1)
- AMOTL2 (angiomotin like 2)
- NENF (neudesin neurotrophic factor)
- TMT1A (thiol methyltransferase 1A)
- COL8A2 (collagen type VIII alpha 2 chain)
- MAGEB3 (MAGE family member B3)
- LAPTM4B (lysosomal protein transmembrane 4 beta)
- RAB32 (RAB32, member RAS oncogene family)
- LHFPL2 (LHFPL tetraspan subfamily member 2)
- GRM6 (glutamate metabotropic receptor 6)
- TAS2R4 (taste 2 receptor member 4)
- TSC22D1 (TSC22 domain family member 1)
- CTBP2 (C-terminal binding protein 2)
- NPAP1 (nuclear pore associated protein 1)
- CHFR (checkpoint with forkhead and ring finger domains)
- OR7E24 (olfactory receptor family 7 subfamily E member 24)
- MTAP (methylthioadenosine phosphorylase)
- TJP1 (tight junction protein 1)

Gene list: 18400362-Figure1b
Study: PMID:18400362
Link: http://genesigdb.org/genesigdb/signaturedetail.jsp?signatureId=18400362-Figure1b
